Organism: Drosophila melanogaster
Source: FlyBase phenotype annotations (phenotypic class, or the anatomical structure affected)

Genes whose perturbation gives this phenotype (4):
- eIF4A (eukaryotic translation initiation factor 4A): eIF4A<162-7> PMID:8455559; eIF4A<162-5> PMID:8455559; eIF4A<162-18> PMID:8455559; 1 more
- eve (even skipped): eve<1> PMID:11245576; eve<hs.PS> (heat sensitive) PMID:11245576
- ftz (fushi tarazu): ftz<hs.PS> (heat sensitive) PMID:11245576; ftz<Δ257-316.hs> PMID:14654217; ftz<Δ274-302.hs> PMID:8852847; 3 more
- Ubx (Ultrabithorax): Ubx<Ia.hs> (embryonic stage, heat sensitive) PMID:2105847; Ubx<Ib.hs> (embryonic stage, heat sensitive) PMID:2105847; Ubx<IVa.hs> (embryonic stage, heat sensitive) PMID:2105847; 3 more

Phenotype: parasegment 3
Embryonic metameric unit comprising the posterior compartment of the labial segment and the anterior compartment of thoracic segment 1.
Identifier: FBbt:00000141
Parent terms: is a parasegment
Child terms with annotated genes: prothoracic segment anterior compartment (1)
